Set: LINC02212
Species: Homo sapiens
Database: Enrichr library lncHUB lncRNA Co-Expression
Set type: genes whose expression correlates most with the named gene across public RNA-seq samples
Resource: https://amp.pharm.mssm.edu/lnchub/

Genes (100):
SLC6A3 NOL3 KRABD3 TCN2 ARSB CRYZ COL23A1 PF4V1 NPHP3-ACAD11 INSIG2 HILPDA NAT8 TRABD2B NNMT BICC1 CDH6 SYNPO USH1C TLR3 POU3F3 NRP1 GALNT14 PREPL MYOCOS PNCK
POFUT4 CCDC198 COXFA4L2 TMEM37 ANKRD33B CYREN FAM149A PLIN2 VCAM1 HNF1B ZNF320 C19orf67 TMEM140 ALPK2 KANSL1L ANGPTL4 UGT2A3 RHOBTB1 TM4SF18 CNDP2 MAP3K7CL SLC6A13 SLC22A2 GLRX CDK18
PDZK1 ASPA EPB41L4A SLC28A1 ARHGEF28 EGLN3 BIVM HAVCR1 ENPP3 SLC22A5 CLEC18C SLC37A4 SLC16A4 ZNF611 SLC15A4 PTER CLEC18B RNLS CFAP96 FBXO16 ZNF395 CLEC18A TNIP1 SEMA5B SPAG4
FLT1 CLTRN F8 HSD3B7 GAL3ST1 PFKP HPCAL1 SEC14L6 ENPEP DAB2 RNASET2 LYG1 PDZK1IP1 GGT1 ATP8B3 BNIP3 SLCO4C1 GGT2P ACAD11 SLC5A9 AGBL3 RBP5 FBXO17 ANXA4 SLC3A1
